# AIM2 inflammasome complex

Organism: Bos taurus
Source: Gene Ontology annotations
Aspect: cellular component
Evidence codes: IBA biological aspect of ancestor; IEA electronic annotation; ISS sequence or structural similarity

An inflammasome complex that consists of AIM2, ASC, and caspase-1. AIM2 is a member of the HN-200 protein family that appears to be the sensor of cytosolic double-stranded DNA.

Genes annotated directly (2):
- PYCARD (PYD and CARD domain containing): part of, IEA; ISS
- CASP1 (caspase 1): part of, IBA

Identifier: GO:0097169
Parent terms: is a canonical inflammasome complex
